# Hu7691

Organism: Homo sapiens
Source: Probes & Drugs

Targets (9):
- RPS6KB1 (ribosomal protein S6 kinase B1): biochemical pActivity 6.64
- ROCK2 (Rho associated coiled-coil containing protein kinase 2): biochemical pActivity 6.47
- RPS6KA1 (ribosomal protein S6 kinase A1): biochemical pActivity 6.12
- AKT1 (AKT serine/threonine kinase 1): inhibitor; biochemical pActivity 8.4; cellular pActivity 8.4
- AKT2 (AKT serine/threonine kinase 2): inhibitor; biochemical pActivity 7.01; cellular pActivity 7.01
- SGK1 (serum/glucocorticoid regulated kinase 1): biochemical pActivity 6.0
- AKT3 (AKT serine/threonine kinase 3): biochemical pActivity 7.55
- PRKCQ (protein kinase C theta): biochemical pActivity 6.2
- ROCK1 (Rho associated coiled-coil containing protein kinase 1): biochemical pActivity 6.48
